Organism: Caenorhabditis elegans
Source: WormBase phenotype annotations

Genes whose perturbation gives this phenotype (5):
- nlf-1 (NCA Localization Factor): (allele) WBPaper00042167; (allele) WBPaper00050947
- unc-108 (Ras-related protein Rab-2): (allele) WB:WBVar00143423
- unc-64 (Syntaxin-1A homolog): (allele) WB:WBVar00143062
- unc-79 (Uncoordinated protein 79): (allele) WBPaper00000958
- unc-80 (Protein unc-80): (allele) WBPaper00000958; (allele) WBPaper00031592; (RNAi) WBPaper00031000

Phenotype: fainter
Alternating periods of stopping and moving; Motion is interrupted by periods of inactivity lasting several seconds.
Identifier: WBPhenotype:0001592
Parent terms: is a pausing variant
